# nitrate metabolic process

Organism: Macaca mulatta
Source: Gene Ontology annotations
Aspect: biological process
Evidence codes: IBA biological aspect of ancestor; IEA electronic annotation

The chemical reactions and pathways involving nitrates, inorganic or organic salts and esters of nitric acid.

Genes annotated directly (1):
- MTARC1 (mitochondrial amidoxime reducing component 1): involved in, IEA; IBA

Identifier: GO:0042126
Synonyms: nitrate metabolism
Parent terms: is a oxoacid metabolic process; is a reactive nitrogen species metabolic process
